Chronically activated CD4+ T cell, Brain
Homo sapiens, CellMarker 2.0

Papers: Multiplexed imaging of immune cells in staged multiple sclerosis lesions by mass cytometry. eLife 2019 (PMID 31368890)
Tissue: Brain
Condition: normal

Marker genes (5):
- HLA: experiment (PMID 31368890)
- CD4 (CD4 molecule): experiment (PMID 31368890)
- CD38 (CD38 molecule): experiment (PMID 31368890)
- CD3: experiment (PMID 31368890)
- PTPRC (protein tyrosine phosphatase receptor type C): reported as CD45; experiment (PMID 31368890)
